Organism: Homo sapiens
Source: miEAA, miRTarBase mature

microRNAs (7):
hsa-miR-1252-3p, hsa-miR-186-5p, hsa-miR-3133, hsa-miR-3662, hsa-miR-4678, hsa-miR-484, hsa-miR-6869-5p

microRNA set: SETD6
